Gene list: packaged
Species: Homo sapiens
Database: Harmonizome dataset GeneRIF Biological Term Annotations
Set type: biological term
Association: gene-biological term associations from literature-supported statements describing functions of genes
Measurement: association by literature curation

Genes (12):
ABHD5, APOBEC3G, BIRC5, CCN2, DEFB4A, FGA, FMR1, KARS1, KMT2A, PDCD6IP, SNAI1, VWF
